# hydrolase activity, acting on carbon-nitrogen (but not peptide) bonds, in cyclic amides

Organism: Saccharomyces cerevisiae S288C
Source: Gene Ontology annotations
Aspect: molecular function
Evidence codes: IEA electronic annotation

Catalysis of the hydrolysis of any non-peptide carbon-nitrogen bond in a cyclic amide.

Genes annotated directly (2):
- DAL1 (allantoinase): enables, IEA
- URA4 (dihydroorotase): enables, IEA

Further genes annotated to more specific terms (1):
- OXP1 (5-oxoprolinase)

Identifier: GO:0016812
Parent terms: is a hydrolase activity, acting on carbon-nitrogen (but not peptide) bonds
Child terms with annotated genes: allantoinase activity (1); dihydroorotase activity (1); 5-oxoprolinase (ATP-hydrolyzing) activity (1)
